Organism: Bos taurus
Source: Gene Ontology annotations
Aspect: biological process
Evidence codes: IBA biological aspect of ancestor

Genes annotated directly (1):
- TLR10 (toll like receptor 10): involved in, IBA

Further genes annotated to more specific terms (4):
TLR2 CD36 CD14 TLR6

GO term: cellular response to bacterial lipopeptide
Any process that results in a change in state or activity of a cell (in terms of movement, secretion, enzyme production, gene expression, etc.) as a result of a bacterial lipopeptide stimulus.
Identifier: GO:0071221
Parent terms: is a response to bacterial lipopeptide; is a cellular response to bacterial lipoprotein
Child terms with annotated genes: cellular response to diacyl bacterial lipopeptide (4); cellular response to triacyl bacterial lipopeptide (2)
